GO term: clathrin heavy chain binding
Species: Caenorhabditis elegans
Database: Gene Ontology annotations
Description: Binding to a clathrin heavy chain.
Identifier: GO:0032050
Parent terms: is a clathrin binding
Aspect: molecular function
Evidence codes: IBA biological aspect of ancestor

Genes annotated directly (2):
- unc-11 (Phosphatidylinositol-binding clathrin assembly protein unc-11): enables, IBA
- clic-1 (Clathrin light chain): enables, IBA
